Organism: Homo sapiens
Source: Enrichr library Enrichr Users Contributed Lists 2020
Set type: gene lists contributed by users
Resource: https://maayanlab.cloud/Enrichr

Genes (945):
AAR2 AARD ABCA5 ABCC2 ABCG2 ABL2 ACER3 ACOT9 ACTA2 ACTBL2 ACTG2 ACYP1 ADAM12 ADAM19 ADAP1 ADM ADM2 ADNP2 ADORA2B ADPRHL1 ADPRM ADRA2C ADTRP AEN AGA
AGPAT5 AIMP1 AKAP7 AKNA AKT3 ALG12 ALKBH3 ALKBH8 ALOXE3 ALYREF AMIGO1 AMN1 AMOTL2 ANGEL2 ANKRD10 ANKRD13B ANKRD2 ANKRD54 ANTXR2 ANXA1 AOX1 AP1S2 AP5S1 APEX2 ARG2
ARHGAP10 ARHGAP42 ARHGDIA ARID5A ARL14 ARL14EPL ARL4A ARL4C ARNT2 ASB6 ASB9 ASCL2 ATF4 ATP2B1 ATP2C2 AVPI1 AXL B3GALNT1 B4GALNT2 BAIAP2 BBS12 BBS7 BCDIN3D BCOR BCS1L
BEX1 BEX2 BEX4 BIN1 BIRC3 BLM BLZF1 BMP2 BMP7 BOLA1 BRD1 BRMS1 BUB1B-PAK6 BYSL C1QBP C2CD2 CADM1 CALB2 CARD10 CARS2 CASP3 CCDC126 CCDC137 CCDC15 CCDC80
CCDC85B CCDC86 CCL5 CCND1 CCNE1 CCNE2 CCT6B CD22 CD274 CD55 CD68 CD83 CDA CDC26 CDC42EP1 CDCA5 CDH5 CDIP1 CDK20 CDK7 CDKN1A CDKN2AIP CDKN2D CDPF1 CENPL
CENPV CERK CES1 CES1P1 CHAC2 CHCHD7 CHKB CHN1 CHPT1 CHST10 CLCF1 CLCN3 CLCN4 CLDND1 CLGN CLK1 CLN5 CMAS CNTNAP3 CNTNAP3B CNTNAP3C COA6 COBLL1 COL15A1 COL17A1
COL1A1 COL4A2 CORO6 COTL1 COX19 COX7B2 CPA4 CPEB2 CPT1B CREG2 CRELD2 CRY1 CSF1R CSF2 CSGALNACT2 CSRP1 CST6 CSTF1 CTDP1 CTH CTNNAL1 CTNNBL1 CWC22 CWC27 CYB5D1
CYB5D2 CYLD CYP1A1 CYP1B1 CYTH1 DAPP1 DCBLD2 DCUN1D2 DDIT3 DDX31 DDX47 DDX59 DENND5B DESI1 DET1 DGAT2 DGKE DHRS2 DHX15 DHX29 DHX35 DLL1 DNAH14 DNAJB5 DNAJC6
DNER DNM1L DNTTIP1 DOCK11 DOLPP1 DPM2 DRAP1 DRG1 DSN1 DTD1 DTL DUSP1 DUSP14 DYNC2H1 DYRK4 E2F7 ECHDC3 EDEM2 EDF1 EDN1 EIF1 EIF1AD EIF1AX EIF1AY EIF2S2
EIF2S3 EIF2S3B EIF3D EIF6 ELAC1 ELFN2 ELOVL6 ELOVL7 EMC8 EMG1 EML1 ENC1 ENO2 ENTPD6 EPB41L2 EPGN EPHA2 ERLIN1 ERN1 ESD ESF1 ETNK1 ETNK2 ETS1 ETV1
ETV5 EVA1A EVI2B EXO1 EXO5 EXOSC2 EXOSC3 EXOSC9 EXT2 F3 FADS1 FAM174B FAM216A FAM219A FAM24A FAM24B FAM25A FAM25C FAM25G FAM50B FAM76B FAM89A FAN1 FARSB FBP1
FBXO27 FBXO44 FBXO6 FBXO8 FERMT2 FGD1 FGFR1OP2 FGFRL1 FIGN FIGNL1 FN1 FOSL1 FOXD1 FOXF2 FOXI1 FPR1 FRA10AC1 FSBP FTH1 FXR2 FYN FYRD1 GABARAPL1 GABARAPL3 GABPB2
GADD45A GAL GALNT12 GALNT6 GAS5 GAS6 GCNT1 GDPD5 GEM GFOD1 GFPT2 GGA1 GINS2 GINS3 GKAP1 GLO1 GLP2R GLS GNAI1 GOLT1B GPATCH2 GPN2 GPNMB GPR176 GPRC5A
GPT2 GRB7 GRPEL1 GTF2F1 GTF3C5 GTPBP2 GTSE1 GUF1 GULP1 GZF1 HABP4 HAUS3 HDAC9 HDDC2 HES6 HHAT HMGA2 HMGXB4 HMOX1 HOMER2 HPCAL1 HS3ST1 HSBP1L1 HSF2BP HSPA12A
HSPA13 HSPB8 HSPD1 ID3 ID4 IDO1 IER5 IFI27 IFI27L1 IFI27L2 IFT27 IFT74 IFT88 IGF2BP3 IGFBP2 IGFBP5 IL18R1 IL1B IL1R2 IL1RAPL1 IL20 IL24 IL33R IL36RN IL6
IL6R INHBA IRS1 IRS2 ITGA2 ITGA5 ITGA6 ITPRIP IVL JMJD4 JMJD6 KCNG1 KCNJ15 KCNK1 KCTD12 KDM4D KDM4E KDM4F KDM5C KIF3C KIFC3 KLF12 KLHL12 KLHL21 KLHL42
KPNA7 KRT33A L1CAM L3HYPDH LAMA3 LAMB3 LAMC2 LAMP3 LAPTM5 LARP6 LATS2 LCP1 LHX1 LIAS LIF LIPT1 LIX1L LMF2 LONRF1 LOXL2 LPXN LRAT LRP12 LRTOMT LSM14B
LYAR LYPD6 LYPLAL1 LYRM9 MAF MAFB MAFF MAFG MAGOHB MAK16 MALT1 MANEAL MAP1B MAP1LC3B MAP1LC3B2 MAP2K3 MAP3K14 MAP7D3 MAPK11 MAPK12 MAPK8IP1 MAPK8IP2 MARK1 MARVELD1 MB
MB21D2 MCAM MCL1 MCM2 MCM5 MDM4 MED19 MED20 MED22 METTL23 MFAP3L MGAM MGAT5B MGME1 MIEN1 MIER3 MIOS MIR100HG MIR103A2 MIR17 MIR19A MIR205HG MIR20A MIR22 MIR22HG
MIR24-2 MIR27A MIR27B MIR301A MIR3618 MIRLET7D MIRLET7F1 MLYCD MMD MMP2 MOB3B MPHOSPH6 MRPL49 MRPS2 MRPS21 MRPS23 MSANTD3 MSANTD3-TMEFF1 MSRB3 MTCL2 MTX3 MVB12B MYBL1 MYH9 MYL7
N4BP2 NAA11 NAA20 NAA40 NABP1 NAT9 NAV3 NCAPG NCAPH2 NCF4 NCS1 NDRG1 NDUFAF2 NDUFAF4 NEDD4L NEIL3 NEK7 NEK9 NETO2 NFKB2 NFKBIE NFS1 NFU1 NFXL1 NIPAL1
NKAP NKX3-1 NLE1 NME7 NOG NOL12 NOL7 NOP14 NPAS2 NR1D1 NR3C1 NRIP3 NT5C3B NTMT1 NUAK2 NUDT6 NUP214 NXT1 OARD1 OAS1 OASL ODC1 OLFML3 ORC6 ORMDL1
OSBP2 OSBPL6 OSCP1 OSGIN1 OXCT1 PADI3 PAK1IP1 PAK6 PARD6B PARP16 PBX3 PDCD1LG2 PDGFA PDGFB PDGFC PDRG1 PDXP PELI3 PER1 PER2 PES1 PET117 PEX6 PFDN2 PFDN4
PFN2 PGBD5 PHLDA1 PHLDA2 PIGA PIGU PIGW PIGY PIM1 PIM3 PINX1 PKIG PLAGL2 PLAU PLCB4 PLD6 PLEK2 PLRG1 PLXNB2 PMM1 PMP22 PNO1 POFUT1 POLD4 POLE3
POLR1E POLR2D POLR3D POLR3F POLR3GL POPDC3 PPCDC PPFIBP1 PPIF PPM1K PPP1R15A PPP1R3B PPP1R9A PPP2R2C PPP6R2 PPWD1 PQBP1 PRDX4 PRKAA2 PRKAB2 PRMT3 PRNP PRPF3 PSEN2 PSMC3IP
PSMD14 PSMG4 PTCD2 PTGER4 PTGS1 PTPN1 PTPRM PTPRR PYCR2 PYROXD1 PYURF QPRT R3HCC1L RAB36 RAB3IL1 RAB9A RABEPK RABL2A RABL2B RAE1 RALB RANBP9 RAP1GAP RAPGEF1 RASSF1
RASSF8 RBBP7 RBL1 RBM18 RCCD1 RECQL REXO4 RFFL RFWD3 RHOB RHOF RHOV RIOK1 RNF182 RNF223 RNF43 ROR1 ROS1 RP9 RPAIN RPF2 RPGR RPL22L1 RPL9 RPS19BP1
RRM2 RRP12 RSAD1 RTTN RUMY1 RUMY2 RUMY3 RUMY4 RUNX3 RUSC2 SACK1F SACK1G SAP18 SBF1 SCG5 SCML2 SCO2 SDE2 SDR42E1 SEC11C SEC23B SEMA3B SEMA7A SENP8 SEPSECS
SERPINB2 SERPINB8 SERPINE1 SERPINE2 SERPINH1 SERTAD4 SESN2 SF3A1 SF3A2 SFR1 SGCB SGK1 SGTA SGTB SH3KBP1 SHISA2 SHROOM2 SIPA1L2 SIRT5 SIX1 SKA1 SKA3 SLBP SLC16A14 SLC1A4
SLC20A1 SLC25A19 SLC25A22 SLC25A25 SLC25A4 SLC25A45 SLC25A51 SLC25A52 SLC29A1 SLC2A6 SLC2A9 SLC30A9 SLC35E4 SLC35F2 SLC35G1 SLC3A2 SLC41A2 SLC43A1 SLC43A3 SLC45A3 SLC6A8 SLC7A11 SLC9B2 SMAD7 SMG9
SMIM13 SMPD1 SNAI1 SNAPC1 SNAPC4 SNHG11 SNHG15 SNHG7 SNRPE SNX10 SNX25 SOX9 SPAG1 SPARC SPATA17 SPDL1 SPHK1 SPINK1 SPINK4 SPOCK1 SPRY4 SPRYD3 SREK1IP1 SRPX SRPX2
SRXN1 ST6GALNAC5 STAMBPL1 STARD3 STC2 STMN3 STOML2 STPG1 STRAP STRIP2 STX18 STYK1 SURF2 SYAP1 SYS1 TADA2A TADA2B TAF1A TAF9 TATDN1 TATDN3 TBC1D7 TBL1X TBL1Y TBX3
TCAP TCEAL3 TCEAL5 TCEAL8 TCEANC TCTA TEX30 TFB2M TFCP2L1 TFE3 TFEB TFPI2 TGFBR1 THBS1 THEM4 THOP1 TIMM17A TIMM22 TIMM44 TIMP1 TIPRL TJP1 TLE4 TLR4 TM4SF19
TMEFF1 TMEM126A TMEM128 TMEM138 TMEM14B TMEM14C TMEM14DP TMEM14EP TMEM158 TMEM170A TMEM177 TMEM216 TMEM255B TMEM33 TMEM40 TMEM64 TMEM98 TNC TNFAIP3 TNFRSF12A TNFSF9 TNRC6C TOMM5 TOMT TOP3A
TOR1B TOX2 TP53RK TPD52L2 TPM2 TRABD TRAF1 TRAF2 TRIM16 TRIM16L TRMT10B TRMT11 TRMT61A TRMU TRNP1 TSACC TSC22D1 TSEN15 TSHZ1 TSPYL2 TSR2 TSTD2 TTC12 TTI2 TTPAL
TUBB4B TUBGCP6 TUFT1 TUT1 TWIST1 TXLNG TXNIP TXNL4A TXNL4B TYW5 UAP1L1 UCK1 UCP2 ULBP1 ULBP2 ULBP3 ULK2 UPF3B UPP1 USP36 UTP23 UVSSA UXS1 VAMP2 VAV2
VEGFA VEGFC WASF3 WDR19 WDR5 WDR73 WFDC3 WNT9A WTIP XDH XPA XRCC3 YOD1 YRDC ZBED4 ZBTB18 ZBTB43 ZC2HC1A ZC3H12C ZC3H15 ZDBF2 ZDHHC2 ZDHHC4 ZFAND2A ZFAS1
ZFP3 ZIC2 ZIC5 ZMYND19 ZNF124 ZNF136 ZNF462 ZNF486 ZNF493 ZNF506 ZNF551 ZNF600 ZNF606 ZNF670 ZNF679 ZNF722 ZNF735 ZNF880 ZRSR2 ZRSR2P1

Set: downregulated, dataset: 6d5ee3258f0d93c3f9f758e311e8225c
